# GOBP_CHYLOMICRON_ASSEMBLY

Organism: Mus musculus
Source: MSigDB 2026.2.Mm, GO biological process

chylomicron assembly

Members (9):
- Apoa4 (apolipoprotein A-IV)
- Apob (apolipoprotein B)
- Cd36 (CD36 molecule)
- Ces1g (carboxylesterase 1G)
- Fabp1 (fatty acid binding protein 1, liver)
- Fabp2 (fatty acid binding protein 2, intestinal)
- Lpcat3 (lysophosphatidylcholine acyltransferase 3)
- Plagl2 (pleiomorphic adenoma gene-like 2)
- Ppia (peptidylprolyl isomerase A)

Exact source: GO:0034378
